Organism: Homo sapiens
Source: Probes & Drugs

Targets (4):
- DRD3 (dopamine receptor D3): cellular pActivity 6.52
- DRD1 (dopamine receptor D1): biochemical pActivity 4.89
- DRD4 (dopamine receptor D4): cellular pActivity 5.51
- DRD2 (dopamine receptor D2): cellular pActivity 5.3

Compound: PD090968
